POLR2A (Homo sapiens): relations recorded in MSigDB transcription factor motif sets

POLR2A has its expression controlled by ATF3; CRX; E2F1; E2F4; E4F1; FOXN1; HNF1A; KLF12; LEF1; MAZ; NRF1; PAX5; POU2F1; RB1; RXRB; SP1; SP3; TFDP1; TFDP2; YY1; ZNF384.